squamous luminal epithelia, urethra female
Homo sapiens, Human Reference Atlas ASCT+B tables

Located in: female urethral meatus
Organ: urethra female
References: DOI: 10.1002/path.5751

Gene markers (3):
- IVL (involucrin)
- KRT6A (keratin 6A)
- CRNN (cornulin)
